AP1M1 (Homo sapiens): relations recorded in curated interaction databases

AP1M1 interacts with ACADM (BioGRID) [PMID 31536960]; ACE2 (BioGRID) [PMID 36057605]; ADGRG2 (HPRD) [PMID 15174051]; ADRA1B (HPRD) [PMID 15174051]; AFTPH (BioGRID) [PMID 15758025]; AGA (HPRD) [PMID 15174051]; AHCY (IntAct) [PMID 28877994]; AHSG (HPRD) [PMID 15174051]; AIMP2 (BioGRID) [PMID 35831314]; ALB (IntAct/BioGRID/HPRD) [PMID 15174051]; AMOT (BioGRID) [PMID 32296183]; AMPD3 (HPRD) [PMID 15174051]; AP1B1 (BioGRID/HPRD) [PMID 7593184, 11106728, 22939629, 26344197, 33961781, 35831314]; AP1G1 (BioGRID/HPRD) [PMID 7593184, 10535737, 10747088, 11106728, 22939629, 26344197 and 1 more]; AP1G2 (BioGRID) [PMID 35831314]; AP1M2 (BioGRID/HPRD) [PMID 11157985, 33961781, 35831314]; AP1S1 (BioGRID) [PMID 22939629, 26344197, 35831314]; AP1S2 (IntAct/BioGRID) [PMID 22939629, 26344197, 26496610, 28514442, 33961781, 35831314]; AP1S3 (BioGRID) [PMID 33961781]; AP2B1 (IntAct/BioGRID/HPRD) [PMID 9341158, 9420248, 16189514, 26344197, 33961781, 34079125]; AP4E1 (HPRD) [PMID 15174051]; APEX1 (BioGRID) [PMID 28986522]; APOA1 (HPRD) [PMID 15174051]; APOA2 (HPRD) [PMID 15174051]; APOA4 (HPRD) [PMID 15174051].
AP1M1 interacts with APOC1 (HPRD) [PMID 15174051]; APOC2 (HPRD) [PMID 15174051]; APOC3 (HPRD) [PMID 15174051]; APOE (HPRD) [PMID 15174051]; ARFRP1 (BioGRID) [PMID 23326640]; ARHGAP1 (BioGRID) [PMID 35831314]; ARHGAP18 (BioGRID) [PMID 35271311]; ARL6IP4 (BioGRID) [PMID 32296183]; ARNT2 (IntAct/BioGRID) [PMID 32296183]; ATF4 (IntAct/BioGRID) [PMID 32296183]; ATG9A (BioGRID) [PMID 27934868, 29156099, 34369648, 35977480]; ATM (HPRD) [PMID 15174051]; AXIN2 (IntAct/BioGRID) [PMID 32296183]; BACH2 (IntAct/BioGRID) [PMID 32296183]; BBC3 (HPRD) [PMID 15174051]; BCAR3 (IntAct/BioGRID) [PMID 32296183]; BIRC3 (BioGRID) [PMID 30948266]; BRCA1 (BioGRID) [PMID 25184681]; BST2 (IntAct) [PMID 24843023]; C7orf57 (BioGRID) [PMID 32296183]; C9orf78 (BioGRID) [PMID 35241646]; CA14 (BioGRID) [PMID 26186194]; CABLES1 (HPRD) [PMID 15174051]; CAMTA1 (HPRD) [PMID 15174051]; CAPZB (BioGRID) [PMID 35271311].
AP1M1 interacts with CASP8 (BioGRID) [PMID 32296183]; CCDC33 (BioGRID) [PMID 32296183]; CDC45 (HPRD) [PMID 15174051]; CDCP1 (HPRD) [PMID 15174051]; CDH1 (IntAct/BioGRID) [PMID 34591612]; CEP44 (HPRD) [PMID 15174051]; CEP57L1 (IntAct/BioGRID) [PMID 25416956]; CFB (HPRD) [PMID 15174051]; CFD (HPRD) [PMID 15174051]; CFH (HPRD) [PMID 15174051]; CFTR (IntAct) [PMID 36012204]; CHKB (HPRD) [PMID 15174051]; CIAO1 (IntAct/BioGRID) [PMID 24981860]; CLCA2 (HPRD) [PMID 15174051]; CLTA (BioGRID) [PMID 35271311]; CLTB (BioGRID) [PMID 35271311]; CNOT1 (HPRD) [PMID 15174051]; COMT (BioGRID) [PMID 33961781]; CORO7 (BioGRID) [PMID 16905771]; CPD (IntAct/BioGRID) [PMID 28514442, 33961781]; CRB1 (HPRD) [PMID 15174051]; CROT (HPRD) [PMID 15174051]; CSNK2A2 (BioGRID) [PMID 35271311]; CST3 (HPRD) [PMID 15174051]; CTLA4 (HPRD) [PMID 9812899].
AP1M1 interacts with CTSL (HPRD) [PMID 15174051]; CTTN (IntAct) [PMID 28877994]; CUL3 (BioGRID) [PMID 35563538]; CUL4A (BioGRID) [PMID 35831314]; CUL4B (BioGRID) [PMID 35831314]; DCD (HPRD) [PMID 15174051]; DCP2 (BioGRID) [PMID 24778252]; DCPS (BioGRID) [PMID 26344197]; DCX (HPRD) [PMID 11591131]; DERL1 (HPRD) [PMID 15174051]; DGKG (HPRD) [PMID 15174051]; DICER1 (HPRD) [PMID 15174051]; DISC1 (IntAct/BioGRID) [PMID 32296183]; DLD (IntAct/BioGRID) [PMID 29128334]; DMD (HPRD) [PMID 15174051]; DPYSL2 (BioGRID) [PMID 35831314]; DVL2 (IntAct/BioGRID/HPRD) [PMID 16189514]; DZIP3 (IntAct/BioGRID) [PMID 25416956]; EEF1E1 (BioGRID) [PMID 35831314]; EFEMP2 (IntAct/BioGRID) [PMID 32296183]; EFTUD2 (BioGRID) [PMID 28515276]; EGFR (BioGRID) [PMID 23956138, 24797263]; ENTR1 (IntAct/BioGRID) [PMID 21516116, 25416956]; EP300 (BioGRID) [PMID 33742100]; EPRS1 (BioGRID) [PMID 35831314].
AP1M1 interacts with ESR2 (BioGRID) [PMID 29509190]; ETV6 (IntAct/BioGRID) [PMID 25416956]; EVI5L (IntAct/BioGRID) [PMID 32296183]; F2 (HPRD) [PMID 15174051]; F7 (HPRD) [PMID 15174051]; FAM219B (IntAct/BioGRID) [PMID 32296183]; FAM9B (IntAct/BioGRID) [PMID 25416956]; FBXO4 (IntAct/BioGRID) [PMID 28514442, 33961781]; FBXW7 (BioGRID) [PMID 33658012]; FGA (HPRD) [PMID 15174051]; FGFR1 (IntAct/BioGRID) [PMID 35384245]; FKBP4 (BioGRID) [PMID 35831314]; FKBP7 (IntAct/BioGRID) [PMID 32296183]; FN1 (HPRD) [PMID 15174051]; FTH1 (BioGRID) [PMID 31536960]; FURIN (BioGRID) [PMID 34709727]; FXR1 (IntAct/BioGRID) [PMID 32296183]; FXR2 (IntAct/BioGRID/HPRD) [PMID 16189514, 25416956, 32296183]; GABBR1 (HPRD) [PMID 15174051]; GAK (HPRD) [PMID 10887964]; GARIN5B (HPRD) [PMID 15174051]; GBE1 (BioGRID) [PMID 35831314]; GCN1 (HPRD) [PMID 15174051]; GCSAM (IntAct/BioGRID) [PMID 32296183]; GFAP (HPRD) [PMID 15174051].
AP1M1 interacts with GJC2 (HPRD) [PMID 15174051]; GOLPH3 (BioGRID) [PMID 35831314]; GPRASP2 (BioGRID) [PMID 24778252]; GRAP2 (HPRD) [PMID 15174051]; GRIN2A (BioGRID/HPRD) [PMID 15254094]; GRIN2B (BioGRID/HPRD) [PMID 15254094]; GSN (HPRD) [PMID 15174051]; GTSE1 (IntAct/BioGRID) [PMID 26496610]; HEXIM1 (BioGRID) [PMID 22863883, 29845934]; HNF4A (BIND) [PMID 14988562]; HNRNPA2B1 (BioGRID) [PMID 35271311]; HNRNPC (IntAct/BioGRID/HPRD) [PMID 16189514]; HOOK1 (BioGRID) [PMID 32073997]; HOOK2 (IntAct/BioGRID) [PMID 25416956, 32073997, 32296183]; HP (HPRD) [PMID 15174051]; HPX (HPRD) [PMID 15174051]; HSPA4 (BioGRID) [PMID 31536960]; HSPA5 (BioGRID) [PMID 35831314]; HSPA8 (BioGRID) [PMID 32687490]; IAH1 (BioGRID) [PMID 35831314]; IGDCC4 (HPRD) [PMID 15174051]; IGHG1 (HPRD) [PMID 15174051]; IGKC (HPRD) [PMID 15174051]; IKZF1 (IntAct/BioGRID) [PMID 25416956, 32296183]; INPP4B (BioGRID) [PMID 35831314].
AP1M1 interacts with ITGA2 (HPRD) [PMID 15174051]; ITGB5 (HPRD) [PMID 15174051]; ITIH1 (HPRD) [PMID 15174051]; JARID2 (HPRD) [PMID 15174051]; KCNMA1 (HPRD) [PMID 15174051]; KIF13A (BioGRID/HPRD) [PMID 11106728]; KIF24 (IntAct/BioGRID) [PMID 32296183]; KLK3 (HPRD) [PMID 15174051]; KRT1 (HPRD) [PMID 15174051]; KRT10 (HPRD) [PMID 15174051]; KRT13 (HPRD) [PMID 15174051]; KRT14 (HPRD) [PMID 15174051]; KRT16 (HPRD) [PMID 15174051]; KRT40 (IntAct/BioGRID) [PMID 25416956, 32296183]; KRT5 (HPRD) [PMID 15174051]; KRT6A (HPRD) [PMID 15174051]; KRT6B (HPRD) [PMID 15174051]; KRT9 (HPRD) [PMID 15174051]; KRTAP10-3 (BioGRID) [PMID 25416956]; KRTAP10-7 (IntAct/BioGRID) [PMID 25416956, 32296183]; KRTAP10-8 (IntAct/BioGRID) [PMID 32296183]; LAMP1 (HPRD) [PMID 7569928]; LAMP2 (BioGRID) [PMID 34079125]; LARS1 (BioGRID) [PMID 35831314]; LAT (HPRD) [PMID 15174051].
AP1M1 interacts with LDB3 (HPRD) [PMID 15174051]; LDOC1 (IntAct/BioGRID/HPRD) [PMID 16189514, 19060904, 32296183]; LNX1 (IntAct/BioGRID) [PMID 32296183]; LRATD2 (IntAct/BioGRID) [PMID 32296183]; LRMDA (BioGRID) [PMID 32296183]; LRRC25 (BioGRID) [PMID 33961781]; LRRK2 (IntAct) [PMID 31046837]; LYPLA1 (HPRD) [PMID 15182197]; LZTS1 (IntAct/BioGRID) [PMID 32296183]; LZTS2 (IntAct/BioGRID) [PMID 25416956]; M6PR (HPRD) [PMID 11106728]; MAPT (IntAct) [PMID 35063084]; MARS1 (BioGRID) [PMID 35831314]; MDK (IntAct/BioGRID) [PMID 32296183]; MEA1 (IntAct/BioGRID) [PMID 32296183, 33961781]; MECOM (BioGRID) [PMID 30462309]; MIA2 (HPRD) [PMID 15174051]; MICA (BioGRID) [PMID 33961781]; MID2 (IntAct/BioGRID) [PMID 32296183]; MPZL2 (BioGRID) [PMID 26186194]; MSH2 (BioGRID) [PMID 35831314]; MTF1 (IntAct/BioGRID/HPRD) [PMID 16189514, 19060904]; MYC (BioGRID) [PMID 29467282]; MYL4 (HPRD) [PMID 15174051]; MYOD1 (IntAct/BioGRID) [PMID 32296183].
AP1M1 interacts with NAPA (IntAct) [PMID 28877994]; NAPG (IntAct) [PMID 28877994]; NCBP1 (IntAct/BioGRID) [PMID 26496610]; NCOA3 (HPRD) [PMID 15174051]; NECAB1 (IntAct/BioGRID) [PMID 32296183]; NECAP1 (BioGRID) [PMID 35271311]; NECAP2 (BioGRID) [PMID 26186194]; NKAP (IntAct/BioGRID) [PMID 32296183]; NKAPD1 (IntAct/BioGRID) [PMID 32296183]; NLRC4 (HPRD) [PMID 15174051]; NMI (BioGRID) [PMID 35831314]; NPC1 (BioGRID) [PMID 33144569]; NPHS1 (HPRD) [PMID 15174051]; NR2C2 (BioGRID) [PMID 30463901]; NTRK1 (BioGRID) [PMID 25921289]; NUDC (BioGRID) [PMID 35831314]; OBSL1 (HPRD) [PMID 15174051]; OLIG3 (IntAct/BioGRID) [PMID 32296183]; OR2T6 (HPRD) [PMID 15174051]; OR3A2 (HPRD) [PMID 15174051]; OR8D2 (HPRD) [PMID 15174051]; PAK5 (IntAct) [PMID 31515488]; PALB2 (HPRD) [PMID 15174051]; PAX6 (IntAct/BioGRID) [PMID 32296183]; PCDH1 (HPRD) [PMID 15174051].
AP1M1 interacts with PCDHB3 (BioGRID) [PMID 33961781]; PCDHB7 (BioGRID) [PMID 33961781]; PCED1B (HPRD) [PMID 15174051]; PDE4B (HPRD) [PMID 15174051]; PDGFRA (IntAct/BioGRID) [PMID 35384245]; PDZRN4 (HPRD) [PMID 15174051]; PEG3 (HPRD) [PMID 15174051]; PF4V1 (HPRD) [PMID 15174051]; PHC2 (IntAct/BioGRID) [PMID 25416956]; PHGDH (IntAct) [PMID 28877994]; PICK1 (IntAct/BioGRID) [PMID 32296183]; PIGR (HPRD) [PMID 10809756]; PLA2G4F (HPRD) [PMID 15174051]; PLAG1 (HPRD) [PMID 15174051]; PLEKHA7 (IntAct) [PMID 28877994]; PNMA5 (IntAct/BioGRID) [PMID 25416956]; POU6F2 (HPRD) [PMID 15174051]; PPBP (HPRD) [PMID 15174051]; PRDM16 (BioGRID) [PMID 30462309]; PRG4 (HPRD) [PMID 15174051]; PRKAB1 (BioGRID) [PMID 26344197]; PRKN (BioGRID) [PMID 35256949, 35509820]; PRSS3 (HPRD) [PMID 15174051]; PURB (IntAct/BioGRID) [PMID 32296183]; QTRT2 (HPRD) [PMID 15174051].
AP1M1 interacts with RANBP2 (HPRD) [PMID 15174051]; RANBP3 (HPRD) [PMID 15174051]; RAPGEF3 (BioGRID) [PMID 32296183]; RBIS (BioGRID) [PMID 35831314]; RESF1 (HPRD) [PMID 15174051]; RIOK1 (BioGRID) [PMID 21081503]; RLF (HPRD) [PMID 15174051]; RNASEH2A (BioGRID) [PMID 26344197]; RNASEH2B (BioGRID) [PMID 26344197]; RNF19B (IntAct/BioGRID) [PMID 28514442, 32296183, 33961781]; ROPN1 (IntAct/BioGRID) [PMID 32296183]; RP9 (IntAct/BioGRID) [PMID 32296183]; RPN1 (IntAct) [PMID 28877994]; RPRD1B (IntAct) [PMID 28877994]; RPSA (IntAct) [PMID 28877994]; RRBP1 (IntAct) [PMID 28877994]; RSPH14 (IntAct/BioGRID) [PMID 32296183]; RSPRY1 (IntAct) [PMID 28877994]; RUFY1 (BioGRID) [PMID 36282215]; RUNDC3A (IntAct/BioGRID/HPRD) [PMID 16189514, 21516116, 25416956, 32296183]; RYR2 (HPRD) [PMID 15174051]; SACS (HPRD) [PMID 15174051]; SAFB (IntAct) [PMID 28877994]; SAR1B (BioGRID) [PMID 35271311]; SCAF1 (HPRD) [PMID 15174051].
AP1M1 interacts with SCN5A (HPRD) [PMID 15174051]; SCPEP1 (BioGRID) [PMID 35831314]; SDC4 (IntAct) [PMID 28877994]; SDCBP2 (IntAct/BioGRID) [PMID 32296183]; SEC13 (IntAct) [PMID 28877994]; SEC23A (IntAct/BioGRID) [PMID 28877994, 35271311]; SEC23B (IntAct) [PMID 28877994]; SEC24C (IntAct) [PMID 28877994]; SEC61B (HPRD) [PMID 15174051]; SEH1L (IntAct) [PMID 28877994]; SELP (BioGRID/HPRD) [PMID 11247301]; SEMA6C (HPRD) [PMID 15174051]; SEMA7A (IntAct) [PMID 28877994]; SEPHS1 (IntAct) [PMID 28877994]; SEPTIN11 (BioGRID) [PMID 35831314]; SEPTIN2 (IntAct) [PMID 28877994]; SEPTIN7 (IntAct) [PMID 28877994]; SERPING1 (HPRD) [PMID 15174051]; SERPINH1 (IntAct) [PMID 28877994]; SET (IntAct) [PMID 28877994]; SETD1A (IntAct) [PMID 28877994]; SETX (HPRD) [PMID 15174051]; SF1 (IntAct) [PMID 28877994]; SFPQ (IntAct) [PMID 28877994]; SGF29 (IntAct) [PMID 28877994].
AP1M1 interacts with SGO2 (HPRD) [PMID 15174051]; SGTA (IntAct) [PMID 28877994]; SH3BP5 (HPRD) [PMID 15174051]; SH3GL1 (IntAct) [PMID 28877994]; SH3KBP1 (IntAct) [PMID 28877994]; SHKBP1 (IntAct) [PMID 28877994]; SIPA1L3 (IntAct) [PMID 28877994]; SLA2 (HPRD) [PMID 15174051]; SLBP (IntAct) [PMID 28877994]; SLC1A5 (HPRD) [PMID 15174051]; SLC25A13 (HPRD) [PMID 15174051]; SLC2A4 (BioGRID) [PMID 19558319]; SLC9A8 (HPRD) [PMID 15174051]; SLX4 (BioGRID) [PMID 37071664]; SMAD2 (BioGRID) [PMID 35831314]; SMN1 (IntAct) [PMID 28877994]; SMN2 (IntAct) [PMID 28877994]; SMTN (IntAct) [PMID 28877994]; SNRNP70 (IntAct) [PMID 28877994]; SNW1 (IntAct) [PMID 28877994]; SNX9 (IntAct) [PMID 28877994]; SORBS1 (IntAct) [PMID 28877994]; SORBS2 (IntAct) [PMID 28877994]; SORBS3 (HPRD) [PMID 15174051]; SP1 (BioGRID) [PMID 35831314].
AP1M1 interacts with SP4 (IntAct/BioGRID) [PMID 32296183]; SPACA1 (BioGRID) [PMID 26186194]; SPAST (HPRD) [PMID 15174051]; SPATA31A7 (HPRD) [PMID 15174051]; SPATA33 (BioGRID) [PMID 33961781]; SPATA6 (IntAct/BioGRID) [PMID 32296183]; SPINT1 (IntAct) [PMID 28877994]; SPTAN1 (IntAct) [PMID 28877994]; SPTBN1 (IntAct) [PMID 28877994]; SQSTM1 (IntAct) [PMID 28877994]; SRC (IntAct) [PMID 28877994]; SRPK2 (BioGRID) [PMID 26167880]; SRRM2 (IntAct) [PMID 28877994]; SRRT (IntAct) [PMID 28877994]; SSR1 (IntAct) [PMID 28877994]; SSX2IP (IntAct/BioGRID) [PMID 25416956]; ST13 (HPRD) [PMID 15174051]; STIP1 (BioGRID) [PMID 33239621]; STOML2 (IntAct) [PMID 28877994]; STON2 (IntAct) [PMID 28877994]; TARDBP (BioGRID) [PMID 35831314]; TEPSIN (IntAct/BioGRID) [PMID 32296183]; TFIP11 (IntAct/BioGRID) [PMID 32296183]; TGOLN2 (IntAct/BioGRID/HPRD) [PMID 7569928, 10814565, 15254094, 26186194, 28514442, 29568061 and 1 more]; THAP6 (IntAct/BioGRID) [PMID 32296183].
AP1M1 interacts with THRAP3 (HPRD) [PMID 15174051]; TIAM1 (HPRD) [PMID 15174051]; TIFA (IntAct/BioGRID/HPRD) [PMID 16189514, 25416956, 32296183]; TLN2 (HPRD) [PMID 15174051]; TLR2 (IntAct/BioGRID) [PMID 28514442]; TMEM115 (HPRD) [PMID 15174051]; TMEM59 (IntAct) [PMID 23376921]; TNIP1 (IntAct/BioGRID) [PMID 25416956]; TRAPPC11 (HPRD) [PMID 15174051]; TRIM27 (IntAct/BioGRID) [PMID 32296183]; TRIM28 (BioGRID) [PMID 29955894]; TRIM41 (IntAct/BioGRID) [PMID 32296183]; TRIM67 (BioGRID) [PMID 36215168]; TSC22D1 (HPRD) [PMID 15174051]; TTN (HPRD) [PMID 15174051]; TTPAL (HPRD) [PMID 15174051]; TTR (HPRD) [PMID 15174051]; UBA1 (BioGRID) [PMID 26344197, 35831314]; UBE2A (BioGRID) [PMID 28031328]; UQCRFS1 (BioGRID) [PMID 24981860]; VAMP4 (BioGRID/HPRD) [PMID 14608369]; VANGL2 (BioGRID) [PMID 23326640]; WIPI2 (BioGRID) [PMID 30340022]; XPO1 (BioGRID) [PMID 26673895]; YWHAG (IntAct/BioGRID) [PMID 36931259].
AP1M1 interacts with ZBTB14 (IntAct/BioGRID) [PMID 25416956, 32296183]; ZBTB3 (IntAct/BioGRID) [PMID 32296183]; ZBTB43 (IntAct/BioGRID) [PMID 25416956, 32296183]; ZBTB44 (IntAct/BioGRID) [PMID 25416956]; ZBTB8A (IntAct/BioGRID) [PMID 16189514, 25416956, 32296183]; ZBTB8B (HPRD) [PMID 16189514]; ZCCHC17 (IntAct/BioGRID) [PMID 32296183]; ZNF19 (IntAct/BioGRID) [PMID 32296183]; ZNF219 (IntAct/BioGRID) [PMID 32296183]; ZNF232 (HPRD) [PMID 15174051]; ZNF276 (IntAct/BioGRID) [PMID 32296183]; ZNF292 (HPRD) [PMID 15174051]; ZNF552 (IntAct/BioGRID) [PMID 32296183]; ZNF655 (IntAct/BioGRID) [PMID 32296183]; ZNF8 (IntAct/BioGRID) [PMID 32296183]; ZRANB1 (IntAct/BioGRID) [PMID 32296183, 35944360]; ZSCAN16 (IntAct/BioGRID) [PMID 32296183].
AP1M1 is in a complex with AP1AR (CORUM) [PMID 15775984]; AP1B1 (IntAct/CORUM) [PMID 9733768, 10611976, 14681455, 15775984, 17186471, 19057675 and 4 more]; AP1G1 (IntAct/CORUM) [PMID 9733768, 10611976, 14681455, 15775984, 17186471, 19057675 and 3 more]; AP1G2 (CORUM) [PMID 9733768, 15775984, 21097499]; AP1M2 (CORUM) [PMID 9733768, 15775984]; AP1S1 (IntAct/CORUM) [PMID 9733768, 10611976, 14681455, 15775984, 19057675, 21097499 and 2 more]; AP1S2 (IntAct/CORUM) [PMID 9733768, 10611976, 14681455, 15775984, 17186471, 23247405 and 1 more]; AP1S3 (IntAct/CORUM) [PMID 9733768, 10611976, 14681455, 15775984, 23247405, 24791904 and 1 more].